# PMC8452081-pbio.3001378.s005.xlsx-UP-Gene Symbol

Organism: Homo sapiens
Source: Enrichr library Rummagene signatures
Set type: gene sets mined from supplementary tables of open-access papers
Resource: https://rummagene.com/

Labelled up (1310):
AADACL2, AARS1, ABCA12, ABCA13, ABCC1, ABCC2, ABCG1, ABCG4, ABHD12, ABHD12B, ABHD16B, ABHD17C, ABHD5, ABHD6, ABLIM1, ABTB2, ABTB3, ACAA2, ACADVL, ACAP2, ACER1, ACKR2, ACOX1, ACP7, ACSBG1,
ACSM3, ADAM11, ADAM23, ADAMTS17, ADAP2, ADAT3, ADGRA2, ADGRG1, ADGRL2, ADM, ADM2, AGR2, AHR, AHRR, AICDA, AKAP13, AKAP3, AKAP6, AKIRIN2, AKR1B10, AKR1B15, AKR1C1, AKR1C2, AKR1C3, AKR1C4,
AKTIP, ALDH1L2, ALDH3B2, ALDH5A1, ALDH8A1, ALOX12B, ALOXE3, ALX3, AMDHD1, AMIGO1, AMMECR1, AMY1A, AMY1B, AMY1C, AMY2A, AMY2B, AMZ1, ANK3, ANKRD22, ANKRD31, ANKRD35, ANKRD46, ANO8, ANXA9, AOC2,
AP3B2, APOB, APPL2, AQP11, AQP3, AQP9, ARAP2, ARC, ARG1, ARG2, ARHGAP30, ARHGAP32, ARHGAP40, ARHGEF10L, ARHGEF26, ARHGEF37, ARID5B, ARL4A, ARL4D, ARL5A, ARL5B, ARMC5, ARMCX1, ARRB1, ARRDC3,
ARRDC4, ASCL2, ASNS, ASPG, ASPRV1, ASS1, ATF3, ATG14, ATG2A, ATG9B, ATMIN, ATOSA, ATP10B, ATP11B, ATP12A, ATP1B1, ATP2B4, ATP2C2, ATP6V0A1, ATP6V0E2, ATP6V1B2, ATP6V1C2, ATP6V1E2, ATP7A, AVPI1,
AZGP1, B3GALT4, B4GALNT3, BACH1, BAG1, BAMBI, BARX2, BATF2, BBC3, BBOX1, BCAM, BCDIN3D, BCL2L11, BCL6, BCO2, BDH1, BDNF, BEX1, BEX2, BICDL1, BICDL2, BICRA, BLMH, BLNK, BMF,
BMP2, BNIP3L, BNIPL, BORCS6, BPIFC, BRAF, BRD1, BRME1, BSN, BTBD9, BTG1, C4A, C4B, C4B_2, C5AR2, CA2, CACNB4, CALCOCO1, CALML3, CALML5, CAMK1D, CAMK2D, CAMSAP3, CAPNS2, CARD14,
CASP1, CASP14, CASZ1, CAT, CATSPERG, CBARP, CBS, CBX4, CCDC120, CCDC121, CCDC13, CCDC169, CCDC30, CCDC69, CCDC89, CCSAP, CD36, CD55, CD68, CDH16, CDH24, CDH26, CDHR2, CDKN1C, CDKN2A,
CDKN2B, CDKN2D, CDSN, CEACAM1, CEACAM5, CEACAM6, CEACAM7, CEBPA, CEBPB, CEBPD, CELF6, CEMIP, CENPT, CERS3, CERS4, CES3, CES4A, CFAP184, CFAP263, CFAP70, CFAP92, CGN, CGNL1, CHAC1, CHD2,
CHIC2, CHP2, CHRFAM7A, CHRNA7, CIDEB, CITED2, CKB, CLCA2, CLCN3, CLCN5, CLDN1, CLDN15, CLDN16, CLDN4, CLDND1, CLEC18A, CLEC18B, CLEC18C, CLIC3, CLIC5, CLIP1, CLN8, CMKLR2, CMTM8, CMYA5,
CNFN, CNKSR3, CNTNAP2, COBLL1, COXFA4L2, CPEB3, CPEB4, CPM, CPT1C, CPTP, CRABP2, CRB3, CRCT1, CREBBP, CREBRF, CREG1, CRNN, CRY2, CRYAB, CRYBG2, CSF2RB, CSGALNACT1, CSNK2A2, CSRNP1, CST6,
CSTA, CTH, CTNS, CTSA, CTSD, CTSH, CTSK, CTTNBP2, CWH43, CXCL14, CXXC5, CYB561D1, CYB5R5, CYFIP2, CYP1A1, CYP1B1, CYP26B1, CYP2W1, CYP4B1, CYP4F22, CYSRT1, DAPK1, DAPK2, DBP, DCN,
DCUN1D3, DDI2, DDIT3, DDIT4, DEDD2, DEFB1, DEFB103A, DEFB103B, DEGS2, DENND1C, DENND2C, DGAT2, DIO2, DLX2, DLX3, DLX5, DLX6, DMKN, DNAH1, DNAH11, DNAH3, DNAJA4, DNASE1L2, DNHD1, DOCK3,
DOCK6, DSC1, DSG1, DUOX1, DUOX2, DUOXA1, DUSP1, DUSP2, DUSP28, DUSP8, E2F2, EAF1, ECM2, EDN2, EEF1A2, EEIG1, EEPD1, EFCAB12, EFCAB5, EFNA5, EGFL6, EGLN3, EGR1, EGR2, EGR3,
EHF, EIF4EBP3, ELF3, ELF5, ELL, ELL2, ELMOD1, ELOVL1, ELOVL3, ELOVL4, ELOVL7, ENDOU, EPAS1, EPB41L4B, EPG5, EPHA4, EPHB3, EPHB6, EPHX3, EPPK1, EPS8L1, ERBB3, EREG, ERN1, ERRFI1,
ESRP1, ESRP2, ESYT3, ETFDH, ETS2, EVPL, EXOC6, EXPH5, EZH1, FA2H, FABP5, FABP5P3, FAM110B, FAM131A, FAM151B, FAM162A, FAM181B, FAM184B, FAM219B, FAM241A, FAM25A, FAM25C, FAM25G, FAM43A, FAM47E,
FAM47E-STBD1, FAM89A, FANCE, FAXDC2, FBLL1, FBRS, FBXO10, FBXO27, FBXO32, FBXO45, FBXW10, FBXW10B, FCGBP, FCHO2, FCHSD1, FETUB, FGD2, FGD3, FGF18, FGFR4, FHDC1, FIBIN, FILIP1L, FKBPL, FLCN,
FLG2, FLVCR2, FNIP1, FNIP2, FOS, FOSB, FOSL2, FOXC1, FOXD4, FOXD4L1, FOXD4L3, FOXD4L4, FOXD4L5, FOXD4L6, FOXN1, FOXO3, FOXO4, FOXQ1, FOXRED2, FRAS1, FRAT1, FRAT2, FRMD4B, FRMD8, FRMD8P1,
FRMPD1, FRY, FSTL4, FTL, GAB2, GAB4, GABPB2, GABRE, GABRQ, GADD45B, GADD45G, GAN, GAREM1, GARRE1, GAS7, GASK1A, GATA3, GBA1, GBP1, GBP2, GBP3, GCLC, GCNT3, GCNT4, GCOM1,
GDA, GDF15, GDF5, GDF7, GDPD3, GEM, GET4, GFPT2, GGCT, GGH, GGT6, GHR, GIPR, GJA3, GJB2, GJB6, GLB1L2, GLCCI1, GLIS1, GLRX, GLTP, GNAI1, GPAT3, GPLD1, GPNMB,
GPR15LG, GPR179, GPR75, GPT2, GPX2, GRAMD1C, GRB7, GRHL1, GRHL3, GRID2IP, GRK2, GRTP1, GSDMA, GSE1, GTF2IRD1, GULP1, H1-0, H1-4, H2AC4, H2AC8, H2AJ, H2BC18, H2BC5, HAL, HBEGF,
HBP1, HCAR2, HCAR3, HDAC5, HECA, HECTD1, HES7, HEY1, HIC2, HID1, HIF1A, HINT3, HIP1R, HIPK1, HK2, HMCN2, HMGCR, HMOX1, HOOK1, HOPX, HPGD, HPSE, HRNR, HSBP1L1, HSD17B2,
HSDL2, HSPB1, HSPB8, HYDIN, ID2, ID4, IDNK, IER2, IFFO2, IFITM10, IFRD1, IGF2, IGFBP3, IGSF9B, IL16, IL1R1, IL1R2, IL1RN, IL20RA, IL22RA1, IL33, IL33R, IL34, IL36G, IL36RN,
IL6R, ILDR1, IMPA2, IQCH, IRAG1, IRAK2, IRS1, IRS2, IRX3, IRX5, ISG20, ITGAM, ITIH4, ITPKC, ITPRIP, ITSN2, IVL, JMJD7, JMJD7-PLA2G4B, JMY, JUN, JUNB, JUND, JUP, KALRN,
KANK1, KAT2B, KATNAL2, KAZALD1, KBTBD3, KCNC3, KCNH5, KCNK1, KCNK7, KCNN4, KCTD11, KDM2A, KDM3A, KDM6B, KDM7A, KIAA0513, KIAA1958, KIF1B, KIF21A, KIF21B, KIF5A, KLF2, KLF3, KLF4, KLF5,
KLHDC7B, KLHDC8B, KLHL18, KLHL24, KLHL31, KLK11, KLK12, KLK13, KLK14, KLK6, KLK7, KLK9, KLRG2, KPRP, KRT1, KRT10, KRT16, KRT2, KRT23, KRT4, KRT6A, KRT6B, KRT6C, KRT77, KRT78,
KRT79, KRT80, KRTDAP, KSR1, L3MBTL4, LAT, LCA5, LCE1B, LCE1C, LCE1E, LCE1F, LCE3A, LCE3B, LCE3C, LCE3D, LCE3E, LGALS7, LGALS7B, LGALS8, LGALSL, LIPH, LIPK, LIPM, LIPN, LMO4,
LMO7, LMOD3, LMTK2, LMTK3, LNX1, LPIN3, LRATD1, LRGUK, LRRC20, LRRC24, LRRC37A, LRRC37A2, LRRC37A3, LRRC37B, LRRC61, LRRN4CL, LRRTM2, LSMEM1, LSP1, LTB4R2, LURAP1L, LY6D, LY6G6C, LYPD3, LYPD5,
LYPD6B, MAB21L3, MAB21L4, MAF, MAFA, MAFB, MAFF, MAFG, MAL2, MAML3, MANSC1, MAP1LC3A, MAP1LC3B, MAP1LC3B2, MAP2, MAP2K6, MAP3K8, MAP7D2, MAPK13, MAPK7, MAPK8IP2, MARCHF3, MCCC1, MCMDC2, MCOLN1,
MCUR1, MED12L, MED29, MEIS1, METRNL, MFAP3L, MID2, MINDY1, MKNK2, MLIP, MLLT11, MME, MOAP1, MORN3, MOSPD3, MPIG6B, MPP7, MPZL3, MREG, MST1, MST1L, MSX2, MTHFR, MTMR3, MTSS1,
MUC15, MUC20, MXD1, MXI1, MYH14, MYO15B, MYO5B, MYPN, MYZAP, N4BP3, NAB2, NANOS1, NAP1L5, NAV2, NAV3, NBEAL2, NCCRP1, NCOA2, NDRG2, NDRG4, NEB, NEBL, NECTIN1, NECTIN4, NEFH,
NEFL, NEFM, NEK5, NEU2, NFATC2, NFE2, NFIL3, NIBAN1, NINJ2, NIPAL4, NKAPL, NKPD1, NLRP10, NLRX1, NMU, NOD2, NOP53, NOTCH3, NPAS1, NPBWR1, NPFFR1, NPR2, NPTX1, NPW, NR4A1,
NR4A2, NR4A3, NRARP, NRBF2, NREP, NTN5, NUAK2, NUDT18, NUDT4, NUDT7, NUPR1, NUTM2A, NUTM2B, NUTM2D, NUTM2E, NUTM2F, NUTM2G, NWD2, OASL, OCLN, OLFML2A, OR2A4, OR2A7, OSBP2, OSBPL2,
OSER1, OTUB2, OTUD1, OVCH2, OVOL1, OXSR1, P2RX7, P2RY1, P4HTM, PAG1, PALMD, PAPPA, PAPPA2, PAQR7, PARD6A, PARD6B, PAX5, PCK2, PCMTD1, PCMTD2, PCSK5, PCSK6, PDK1, PDZD2, PDZK1IP1,
PEG10, PELI1, PER1, PER2, PFKFB3, PGLYRP3, PGLYRP4, PHAF1, PHETA1, PHEX, PHGDH, PHLDB3, PHYHIP, PI15, PID1, PIK3C2B, PIM1, PIM3, PIP4P1, PIR, PITX1, PLA2G2F, PLA2G4B, PLA2G4D, PLA2G4E,
PLA2G4F, PLAC8, PLAG1, PLAGL1, PLB1, PLBD1, PLCXD1, PLD3, PLEKHA7, PLEKHG1, PLEKHG4, PLIN2, PLIN5, PLXDC2, PMFBP1, PNPLA1, PNPLA2, PNPLA5, PNPLA8, PNRC1, PODNL1, POF1B, POLR2M, POR, POU2F3,
POU3F1, PP2D1, PPARD, PPFIA3, PPFIA4, PPFIBP2, PPIF, PPL, PPM1D, PPM1E, PPP1R13B, PPP1R15A, PPP1R15B, PPP1R3C, PPP2R2B, PPT2, PRDM1, PRKCH, PRMT8, PROS1, PRR9, PRRG4, PRSS1, PRSS2, PRSS27,
PRSS3, PRSS3P2, PRSS8, PSAPL1, PSAT1, PSG1, PSG3, PSG4, PSG6, PSG7, PSG8, PSG9, PSORS1C2, PTGER3, PTPN21, PTPRZ1, PXK, PYGM, QPCT, RAB10, RAB11FIP1, RAB24, RAB25, RAB27B, RAB38,
RAB39B, RAB9A, RABL2A, RABL2B, RAD51AP2, RAD9A, RAET1E, RAET1G, RAET1L, RANBP9, RAPGEF4, RAPGEFL1, RARRES1, RASD1, RASEF, RASGEF1B, RASL11A, RASSF9, RBBP6, RBBP8NL, RBM44, RBM47, RCC2, RDH12, RDH13,
RDH16, REEP1, RFX1, RGL1, RGMA, RGS16, RGS5, RHBDL2, RHBG, RHOB, RHOJ, RHOV, RHPN1, RIC3, RINL, RMND5B, RND1, RND2, RND3, RNF11, RNF208, RNF222, RNF223, RNF225, RNF227,
RNF39, RORA, RPS6KA2, RPTN, RRAD, RTL9, RUSC2, RWDD2A, RXRA, RYBP, S100A7, S100A7A, S100A7P3, S100A8, S100A9, S1PR4, SACK1B, SACK1C, SACK1E, SAMD10, SASH1, SBK1, SBSN, SCAMP5, SCEL,
SCML2, SCNN1A, SCNN1B, SCNN1G, SCPEP1, SCX, SCYL3, SDCBP2, SDR16C5, SDR42E1, SDR9C7, SEMA4A, SEMA4D, SEPTIN3, SERPINB13, SERPINB2, SERPINB3, SERPINB4, SERPINB7, SERPINB9, SERTAD1, SESN2, SGPP2, SH2B2, SH2D3C,
SH3BGR, SH3BGRL2, SHC2, SHE, SHF, SIPA1L2, SIRT1, SIRT7, SLAIN2, SLC10A5, SLC10A6, SLC15A1, SLC16A6, SLC16A7, SLC18A2, SLC19A2, SLC19A3, SLC22A13, SLC22A14, SLC22A23, SLC22A3, SLC25A25, SLC25A45, SLC26A9, SLC27A4,
SLC28A3, SLC2A13, SLC30A1, SLC31A1, SLC35E4, SLC37A2, SLC39A2, SLC45A4, SLC46A2, SLC4A5, SLC5A1, SLC66A2, SLC6A14, SLC6A17, SLC6A2, SLC6A9, SLC7A11, SLC7A8, SLCO4A1, SLPI, SLURP2, SMIM11, SMIM14, SMIM5, SMOX,
SMPD1, SMPD3, SMPDL3A, SNAP29, SNX21, SORBS2, SORT1, SOWAHC, SOX2, SOX7, SP6, SPATA6L, SPDYA, SPINK5, SPINK7, SPNS2, SPRR1A, SPRR1B, SPRR2A, SPRR2B, SPRR2D, SPRR2E, SPRR2F, SPRR2G, SPRR3,
SPRR4, SPRY1, SPTBN2, SPTLC3, SPTSSB, SRRM3, SRXN1, SRY, SSBP2, ST8SIA1, STARD5, STARD8, STC2, STEAP1, STEAP1B, STEAP4, STK38L, STK40, STOX2, STRC, STRCP1, STRN, SULF1, SULT1E1, SULT2B1,
SVIP, SYBU, SYNE1, SYNPO2, SYNRG, SYT12, SYTL2, SZT2, TADA2B, TAFA2, TBC1D12, TBL1X, TBL1Y, TBX19, TCAF2, TCAF2C, TCHH, TCHHL1, TCP11L2, TDP2, TEAD3, TEC, TECTA, TENT5A, TENT5B,
TESK2, TET1, TET2, TET3, TGM1, TGM5, THAP11, THAP2, THEM5, THRB, TIAM1, TIPE3, TLE3, TM7SF2, TMED6, TMEM125, TMEM170B, TMEM184A, TMEM185A, TMEM198, TMEM229B, TMEM253, TMEM255A, TMEM38A, TMEM45A,
TMEM45B, TMEM79, TMEM80, TMEM86A, TMPRSS11D, TMPRSS11F, TMPRSS13, TMPRSS4, TMTC1, TNFRSF19, TNNT3, TOB1, TOM1, TP73, TPPP, TPRG1, TREX2, TRIB1, TRIB3, TRIM17, TRIM29, TRIM50, TRIM62, TRPV1, TRPV3,
TSGA10, TSHZ2, TSLIG3C, TSLP, TSPYL5, TSSK3, TTC22, TTC39A, TTC39B, TUBA3C, TUBA3D, TUBE1, TUG1, TUT7, TXNIP, TXNRD1, TYRO3, TZMP1, UBALD2, UBL3, UCP3, UGCG, UGT1A10, UGT1A7, UGT1A8,
UGT1A9, ULBP1, ULBP2, ULBP3, ULK1, ULK3, UNC5B, UPK3BL1, UPP1, USH1G, USP2, USP38, VASN, VAV3, VEGFA, VGF, VILL, VLDLR, VSIG10L, VWA2, WDR31, WDR83, WFDC5, WHR1, WNT10B,
WSB1, XK, XKR8, XKRX, YJU2B, YOD1, YPEL2, YPEL3, YPEL5, ZBED3, ZBTB16, ZBTB40, ZBTB43, ZBTB7A, ZBTB7C, ZC3H10, ZDHHC21, ZFP36, ZFP37, ZMIZ1, ZNF292, ZNF334, ZNF408, ZNF503, ZNF608,
ZNF704, ZNF711, ZNF750, ZNF770, ZNF786, ZNF800, ZRANB1, ZSWIM3, ZSWIM4, ZSWIM8

Study: PMC8452081
